# ABprpaapaa

Organism: Caenorhabditis elegans
Source: WormBase anatomy annotations

embryonic cell

Genes expressed here (5):
- elt-6 (Transcription factor elt-6): WBPaper00040986; WBPaper00004833
- ten-1 (EGF-like domain-containing protein;Teneurin-1;Tox-GHH domain-containing protein): WBPaper00025239
- nhr-2 (Nuclear hormone receptor family member nhr-2): uncertain, WBPaper00002779
- egl-18 (Putative transcription factor egl-18): WBPaper00004833
- hcp-3 (Histone H3-like centromeric protein hcp-3): uncertain, WBPaper00005281

Genes expressed here: WBPaper00040986 (5):
myrf-2, F21D5.9, fkh-4, R144.3, cdc-5L

Identifier: WBbt:0005875
Parent terms: is a embryonic cell
